CBF2 binding targets (part 1 of 2)
Arabidopsis thaliana, Plant Cistrome DAP-seq (O'Malley et al. 2016)

Family: AP2EREBP
Product: C-repeat/DRE binding factor 2
GEO sample: GSM1925056
Assay: DAP-seq on PCR-amplified, unmethylated leaf genomic DNA
Peaks: 10689
Target rule: peak summit from 1,000 bp upstream to 200 bp downstream of the gene start

Genes with a peak near their start (3354):
TCP11, AT1G69210, SMC3, AT5G28660, PGIP1, AT1G45165, AT1G24265, AT5G11225, AT2G13690, AT3G61200, MKK9, EBS3, BEH3, EMB2730, PEX1, PAT2, COR15B, AT2G42520, AT4G02310, AT5G35930, AT3G55430, AT5G60460, WRKY26, AAE12, FRS10,
AT2G33170, AT4G22290, OZF2, SRG1, ROL5, SRO1, AT4G11440, AT1G07728, XTH3, AT1G64890, TGH, AT5G38720, AT3G15585, CP31B, AT1G28900, AT4G12650, SIS, AT3G01210, AT4G16410, AT5G17500, PnsL2, AT5G02450, AT5G02960, ATSTE24, AT1G78560,
PYL12, AT4G34695, PS1, AT5G37170, AT2G47330, AT1G19500, MYB46, GalAK, AT5G14360, HPR3, TXND9, RIE1, AT3G53970, AT1G45234, AT5G39090, LBD11, HTB2, SEC15A, AT4G31930, AT4G26380, ACS4, GONST2, AT1G17670, TET14, AT4G27510,
SPDS3, AT1G02330, AT1G12890, CCP2, AT5G20165, AT4G30650, DHAR1, NDF5, AT3G60410, ABR1, AT3G12587, AT3G23170, AT3G55690, FAH1, RTFL20, SRO5, WCRKC1, AT3G14890, AT4G21920, APL1, AT5G11027, AT2G33520, AT4G33930, AT5G50040, UMAMIT26,
AT5G23950, AT1G11785, CASP1, AT5G55780, AT4G05340, AT2G24480, PAI2, AT2G09838, AT4G16855, CYP76C4, AT1G20490, JAZ1, AT1G11770, TROL, AT2G04495, XTH8, GSTU5, AT3G25030, HOL2, AT1G58060, bZIP16, MEE27, AT1G04684, AT5G14080, PAP21,
AT5G20110, AT3G62380, MUR3, AT5G29070, AT3G49420, AT1G51970, TSF, AT5G07960, AT3G50650, AT2G31930, AT1G20990, AT3G26130, AT2G34290, TUA5, VIP2, BRCC36A, AT4G17540, AT4G28480, EFR, EPS1, AT1G79170, AT4G06701, SAUR27, DGS1, AT5G03545,
AT2G29430, AT1G50920, AT2G34380, TPPF, AT2G27310, AT2G31005, AT4G17560, AT1G59550, AT2G39805, AT5G55450, AT3G45900, SRS3, AT1G68350, AT5G19950, AT2G05510, AT5G15660, AT5G22545, ATGSTF13, UMAMIT16-psi, AT5G43211, UGT76E11, AT2G19000, EMB1030, AT3G20150, AT1G11380,
AT1G03022, P4H2, AT3G51180, AT5G07970, POM1, MAF1, AT1G29041, THH1, MRPL11, FIP2, AT1G55820, PLA-I{beta]2, AT1G63830, FOP1, AT5G52390, AT1G27100, AT2G24230, AT1G59970, AT3G24518, AT3G17920, TRANS11, AT2G04280, AT2G22155, AT3G60972, AT4G34930,
AT3G28216, AT5G64450, AT5G14540, CYSA, BOR5, WRKY2, EDA16, AT3G63270, CUC1, AT4G27840, KNAT2, CPK25, AT1G73750, PUM24, GAUT15, NHL1, DEP, IGMT3, ATCSA-1, AT3G04780, AT1G66130, LTO1, AT4G38760, AT2G27430, BGLU10,
ADA2A, UCP3, AT1G02270, AT2G43620, AT2G40200, SRF8, CCR1, AT3G07870, TRZ4, AT5G39010, AT2G47830, PDV1, AT4G37895, AT5G54720, AT1G20310, ABO5, LSH2, HAG1, AT4G26550, LNO1, SCL28, HGPT, AT3G17150, AT4G30097, AT1G31240,
WOX5, AT1G03350, EHD2, SBP3, AT5G66755, AT1G80940, ST2A, SYTA, AT4G36660, AT1G49500, YLS9, SHY2, AAR3, SULTR1;3, COR413-PM1, NDP1, ATMAP4K ALPHA1, TPI, LHT2, AT1G61400, MIR169h, UMAMIT32, AT1G37162, AGP23, AT5G47690,
AT2G28130, PI-4KBETA2, AT3G16530, AT3G45965, FBP7, ADK1, AT3G57340, AT3G21380, AT2G21130, PTR1, AT2G39650, SEP2, PTP1, AT4G25660, AT1G08165, DOF2, AT1G49200, AT1G16916, AT5G51420, CSY3, PRN, ATGP4, MAPKKK14, AT5G13030, AT2G37140,
CAT5, AT3G48240, AT3G46630, AT1G29470, AT1G05140, AT3G06320, AT5G49138, AT3G52680, WRKY67, AT1G28680, PUB9, AT1G74840, AT1G69080, MES6, WOX7, NPC5, AT5G44320, AT2G20940, AT3G58210, TRX1, AT1G65270, AT5G07760, ELF3, AT5G38650, AT2G06420,
AT5G61190, AMT1;3, AT4G14300, HFR1, TPR2, FADA, AT5G19840, FH8, ASA2, GAMMA CA1, AT2G02061, AT3G10350, RECQ4A, AT1G07840, AT2G02960, AT5G39730, AT3G08640, SPY, AT1G04910, AT4G20190, PUM23, ICU2, ABCA8, PRHA, AT5G38240,
ACHT4, AT5G23903, AT5G01740, AT1G80930, Hop2, AT5G64160, PK1, AT5G43620, SLP2, bZIP44, AT2G19146, RAP2.1, AT5G65130, AT4G01410, MPK4, AT3G02640, CESA5, PRA1.B2, AT2G05765, AT5G13370, GLY3, AT4G22265, AT3G50280, AT3G09310, AT2G09388,
CYCB1;5, AT1G25400, AT3G21620, AT3G61826, AT1G72175, AT4G19470, CPK9, AT1G18486, AT4G39810, WRKY4, AT5G55610, RAS1, RPN1B, GT18, ESP1, AAP3, CESA1, 4CL8, SUMO3, GLR1.4, AT3G57157, NF-YA10, LCR69, scpl48, NUDX26,
AT2G23840, LBD16, Cand2, AT3G04854, CPSF73-II, AT1G32290, AT5G05220, AT3G07150, AT1G78070, AT4G31760, AT3G03870, ERD9, AT1G75870, AT2G13440, AMSH1, NEK1, AT4G28920, NUDX1, AT3G60710, AT3G53600, PWP2, AT4G23760, AT5G25960, SNRK2.5, AT3G53065,
RABA3, AT3G01950, 5PTASE11, EXPB1, AT2G20495, AT5G54300, GBF2, AT3G11505, ASF1B, AT1G19290, AT2G40770, ABF1, AT4G31875, AGL34, emb2742, AT2G42270, AT1G53935, AT3G26700, SQE3, AT5G55508, AT2G20830, AT3G21950, AT1G68700, AT1G25240, RLK902,
AT4G12382, ATS9, RPS28, AT1G51270, AT1G69480, AT3G19200, AT4G14000, TLP-3, AT5G57080, BOP1, AT3G51220, AT5G10290, AT3G02740, AT5G13070, DPMS2, AT2G01720, AT1G61500, AT3G51750, AT2G35410, AT4G10030, BPM5, HVA22C, GSTF10, AT5G36900, AT2G21090,
AT2G40780, AT4G10140, AT5G54040, CLO4, AT1G73875, SERAT1;1, GLC, AT4G12820, AT2G27630, PHT2;1, CYSB, MIR169k, ZAT6, MGT4, BAS, AKR4C10, ROC7, AT3G12502, LIP2, AT1G11765, AT3G52470, CIP7, AT5G58000, ERD1, RNS1,
BGAL3, AT5G11580, CAT4, GRP9, ARCK1, AT3G61410, RPT4A, AT4G29250, AT3G07660, AT1G68500, SYP32, AT3G18310, AT4G14320, MYB12, sks5, AT1G79190, AIG2L, AT3G20710, AT3G62530, CB5-A, AT4G23030, AT4G04223, AT3G27110, AT1G30800, PAP8,
AT5G05520, AT3G62810, SAP7, AT2G34970, AT3G11530, AT2G13422, AT4G23620, AT5G45950, TRXF1, LCR9, HTA12, SHV2, AT5G07030, AT5G05795, FBA8, CNX2, AT1G29270, AT2G37580, PIP1;4, AT2G32820, RD26, PLDP2, FT1, AT1G68340, AT4G38140,
SAUR29, AT5G46874, AT2G33090, AT3G53990, AT5G49900, NCRK, AT4G12000, ALMT9, TOM3, AT5G19030, CIB1, GLR2.5, AT3G28980, AT1G27200, MIS12, AT5G42210, GB2, AT4G38150, AT5G59830, AT1G24420, AT5G54067, AT5G50423, AT1G05860, AT1G70640, HSFA3,
AT5G38155, AT3G11960, STZ, LTP2, AT3G15240, AT4G30460, AT1G01453, AT5G21020, FAS2, AT5G66000, AT1G19400, AT2G44300, ARC5, AT5G57720, TL29, AT1G02670, ASHR2, GRP-3, AT3G16840, AT2G26720, AT2G16955, AT1G48590, AT3G18880, AT4G14840, AT3G11773,
AT1G22830, AT2G24360, AT3G43230, AT3G60070, AT3G60290, AT2G41550, AT3G44380, AT1G47495, BZO1, AT5G15610, KCS19, AT2G03230, LON2, SNRK2.1, AT4G09587, PSB29, NAS2, AT1G33860, AT4G22350, PYD4, CDT1, AT3G59923, AT2G22180, AT2G20110, FPF1,
AT5G58030, AT1G24620, AT1G66650, CLE41, AT5G59945, CESA2, AT5G08440, AT1G59675, AT3G42148, AT5G22090, TOPP9, AT5G13260, AT3G52830, AT3G24860, AT2G46535, NET1B, ERF38, AT1G11550, AT1G50954, AT5G19100, AT3G31350, AT4G03120, CER4, AT1G55160, AT3G05940,
AT5G49435, AT4G31570, AT1G18265, PPa4, AT5G64090, AP4.3A, AT1G78040, AT4G33370, CYP81F2, AT2G36895, AT5G47300, PP2-A13, AT5G10130, AT3G07830, AT1G28135, ATUBC2-1, AT1G11930, AT3G14390, HBT, AT1G07200, CLE43, AT5G58005, MIR156d, AT5G17470, AT1G56423,
ATGLR1.2, AT2G41800, AT1G28610, DEG3, AT5G59450, ALAAT2, RHD1, AT5G18180, FIP1, ATK2, AT2G03310, GH9B18, AT1G49475, AT5G17540, AT3G11591, AT5G39410, DPL1, GSTU20, AT1G71500, GASA3, AT4G09640, AT5G19025, AT1G50270, AT3G24710, AT5G10910,
APC1, AT2G25950, AT5G47590, AT1G57610, AT2G22280, ATCHR12, FLA13, AT5G63410, AT1G67130, AT1G70270, AT1G73810, AT3G16712, AT5G51490, AT3G05980, CGR3, BON2, RGS1, AT3G03990, TOM2A, GH9B7, AT5G65650, AT3G53400, TRZ1, AT3G16350, AT1G64820,
ATTPPA, AT1G48150, AT2G28150, UTR1, RAD23B, GIK, ACR7, ZWI, PTAC13, AT2G44940, AT5G20940, AT3G32410, AT4G16510, AT5G03130, AT1G10410, AT5G42850, AT4G15680, LTI30, AT1G61100, PEX12, GSL12, AT3G28223, AT1G76270, AT3G15480, AT2G41178,
AT1G20280, ARABIDILLO-1, AT1G13930, MYB86, AT2G14910, PYR4, AT3G13350, SEP4, AT4G29440, AT2G05830, AT3G23300, KT1, EMB1006, AT5G18260, NRT2:1, AT5G01970, MCM9, AT1G55546, AT3G48195, AT2G23348, AT4G10270, AT5G10350, AT5G22070, AT5G66710, AT4G38401,
AT1G17830, AT2G38420, RHM1, RABH1a, PUX3, AT1G62333, PFK2, GR-RBP2, GSA2, CDC48C, AT3G49970, ENODL2, sks17, AT1G06923, PRA1.G1, AT5G25040, NIC2, AT2G33260, AT3G43580, AT3G07750, RAD9, XXT5, HOS1, EMB175, BBX8,
AT3G53890, NRPB9B, SCRL22, bHLH093, AT1G55220, GSTU13, AT3G02690, AT4G15690, AT5G25850, AT4G29560, AT1G66500, cPT5, AT1G27170, AT2G07440, AT4G32290, c-NAD-MDH2, AT5G25080, AT3G55573, AT4G01400, AT4G16970, sks3, AT2G11910, AT2G40860, CYS1, KEA1,
TLL1, AT2G01010, TET13, AT1G10980, SQP2, AT5G08391, CYP71B10, AT1G33600, AT1G28685, AT4G36500, AT2G14255, HB-12, AT1G58037, PHB4, AT4G27720, AT1G19710, CNX7, AT5G47480, AT1G19460, AT4G31480, AT5G63690, FBS3, AT5G10110, AT2G41890, AT4G13990,
AT2G04900, HVA22D, MES9, GLX1, ADS2, DIR5, AT5G49110, AT1G15830, AT1G49650, MTM1, AT1G05380, AT5G65860, PNC2, AT5G25210, AT1G10770, AGF1, AT2G42955, AT3G19560, AT2G25355, AT1G23074, AT5G62290, BGLU19, SMC5, AT3G50860, AT1G53210,
AT4G37820, AT3G49645, AT2G03490, SKS6, PUB18, AT3G03826, PCL1, AT5G05180, FDM3, AT3G28220, AT5G48020, AT5G04420, ZF2, AT5G11900, MYB112, NRS/ER, CPNIFS, AT4G01985, ADK, AT5G32590, AT1G79290, AGL75, AT3G43432, NPX1, BETA-OHASE 2,
NKS1, ABCI21, AT1G80130, TOM6, RHB1A, MYB3R-4, AT3G07950, MTHFR1, AT4G33905, AT4G36510, AT3G17140, ETP1, PP2-A3, ABCB1, AT1G22270, LOG1, AT3G62710, OFP8, TAF12, STR16, RGL3, AT1G56270, NIMIN1, AT3G47200, AT1G66235,
XTH24, Lhca6, RSW3, AT5G54540, AT4G01130, AT4G23520, AT4G18300, AT2G22160, AT5G15853, AT5G22810, IDH-IV, AT4G06534, AT3G01930, UGT72B3, AT3G48237, DCL2, WNK7, KING1, AT1G43666, AT1G76590, NF-YC1, Tic20-II, AT4G16980, RD20, AT1G02305,
EMB1923, AT5G01380, AGAL1, AT2G38630, LHCB6, AT1G29530, CYP76C2, NLA, BSK4, CAC2, AT3G28155, AT1G54575, SIB1, AT3G42728, SAUR26, AT2G39600, AT2G24545, TRM10, IQD11, AT1G66553, AT4G19380, AT4G35025, AT2G43110, AT3G02290, BLH4,
AT1G80290, AT4G24550, GTR1, AT5G53050, EMB2788, ACS8, AT2G46290, AT2G45600, MUB4, AT2G42100, EXO70D1, AT5G18850, AT2G35585, AT4G19400, AT3G19274, OLEO4, NFU4, SFGH, AT4G39570, AT4G23950, BBX32, PUT5, AT3G05905, MCM10, AT4G29570,
AT5G33330, STP6, BETA-VPE, AT1G35550, NDL2, AT1G53200, AT3G15520, AXS2, AT5G56160, AT2G25625, AT1G68080, AT5G64730, AT5G62660, AT2G16660, AT1G01990, AT5G57887, AT4G02420, AT1G19410, PAG1, AT3G02900, CSI1, AT1G61620, PUB17, EDA30, PLAT2,
TOPP7, SIP1, AT1G65570, AT3G15395, AT3G03890, RHS12, AT5G62330, AT2G26511, EDA3, AT5G53270, AT5G65960, AT5G18700, D-CDES, AT4G36010, AtkdsA1, VPS54, EXL4, AT5G09976, AT1G24320, AT5G38590, AT1G12500, AT5G46720, AT4G08760, GH9A1, AT5G47360,
ATK1, AT1G66870, NRPD1A, AT1G50910, NAD-ME2, ITPK4, AT3G60450, GYRB3, eIFiso4G1, AT2G01008, AT1G28570, AT2G14378, PRF4, PELPK2, CPK4, XLG2, GPP1, AT5G47660, ATHXK4, AT5G26740, AT1G52270, AT5G57830, AT5G22100, SUVR4, AT2G25530,
ECT6, AT4G34300, AT1G16680, RBL3, OFP4, SVL4, AT2G20625, AT1G18430, AT1G67900, AT3G18282, AT1G49280, AT3G13840, AT2G16960, KNATM, AT3G53402, ATXRCC1, AT4G22410, TRM19, NAC048, MIR166d, UDG4, AT5G59305, AT1G77640, AT5G62360, TAR1,
AMY3, AT3G27230, AT1G34220, AT5G44900, GRP20, EMB3135, AT3G13690, RPA70C, PnsB5, AT1G29540, ABCB16, AT3G56670, NEK6, E2F3, H2AXA, GAMMA CA2, AT1G76970, AT2G11462, CIPK25, AT5G06750, XTH12, RAP2.6, AT4G13330, AT1G05730, SYP111,
AT1G01230, NP3, AT3G06545, CUE1, GLY1, PKp3, CTF18, AT4G29690, PPC4, AT1G78450, AT1G20070, QUL1, AT4G02540, AT2G33655, AT5G01670, AT3G19520, AT2G42550, AT2G35480, AT3G11180, AT3G55940, AT3G16850, ENODL19, AT4G11876, AT4G22160, BHLH92,
AT3G29240, AT3G10810, AT2G47340, AT2G45161, AT5G35870, AT5G59760, AT5G16010, CSLD3, PLP3b, AT1G72210, AT5G58100, SPA2, AT1G04290, AT4G35820, AT5G35290, AT1G10865, AT2G33410, AT5G17980, AT3G48450, AT1G58070, AT2G19630, Tudor2, AT3G58280, STY1, AT1G56345,
AT4G31270, AT2G20780, RTFL19, AT3G11500, AT3G21900, CLE14, AT3G42180, AT1G12665, ARA-2, AT5G19151, AT3G57450, AT3G51500, AT3G60897, AT5G62860, ERD3, AT1G73066, AT5G38197, AT1G47265, AT1G67620, DRIP1, VPS25, AT1G80245, AT5G44720, AGL67, AT2G46170,
AT3G24068, AT1G71950, VDAC5, AT5G17570, AT5G02710, AT1G30920, AT1G05740, LACS9, PAP22, TRM15, AT2G05812, XT1, AT3G03980, AT4G23420, ALC, AT5G37440, CCT2, AT1G69430, AT4G01810, ISA3, APRL4, PAR1, AT2G10921, cpHsc70-2, AT3G19370,
AT4G02100, AT3G19340, AT2G43150, AT2G37820, AT5G54531, AT3G23420, AT5G54850, AT3G13500, SPH1, CHR5, SPT42, AT3G52748, AT5G57510, E13L3, CYP705A4, AT3G10439, CYP96A3, LEA18, AT3G27220, NAP57, AT5G01780, AT4G38940, AT5G11560, AT2G47610, PP2-B15,
ATB' GAMMA, AT4G32140, SCL30A, AT4G24170, AT4G15750, AT5G15520, ERF10, AT5G43410, AT4G09150, TAF2, AT4G11040, AT2G27790, PnsB3, AT4G14096, AT2G37240, AT4G27560, AT1G75388, CHX25, AT1G01471, ROS3, AT4G31470, CK1, GSTF11, AT5G44980, AT4G09530,
GDI, EHB1, AT4G18060, AT5G40670, AT5G63930, AT3G50682, GLR2.2, DRT102, AT5G23360, AT3G58420, AT1G79620, AT5G41180, AT2G35970, PRORP3, AT3G45050, HAT14, PIF3, AT1G78230, RSH4, VPS20.1, AT3G32160, AT5G41030, MUB5, AT4G37830, LEA4-5,
MAGO, AT1G45160, AT5G65240, ATA20, AT5G09390, AT3G44091, AT1G18490, AT1G58170, emb1129, AAO3, AT1G20132, PMP, SHM4, AT5G67020, AT1G77830, AT5G49530, AT3G56790, RCAR1, emb1187, AT3G16710, CAD9, AT3G32896, AT3G24840, PME38, AT4G22460,
AT1G35181, AT5G39630, CPR1, AT5G63170, AT2G34370, HVA22E, AT1G71410, NTMC2T5.1, AT5G41450, AT1G54410, emb2444, AT3G25210, AT5G52130, AT2G30780, AT3G09505, AT5G61495, TTG2, TTL3, MED32, AT5G23920, APK4, AT2G19300, ATXR6, PTAC3, AT5G12340,
AT3G26080, RPE, AT1G53400, GC2, AT1G78780, AFH1, AT2G39620, AT5G16420, TPPI, CYP705A8, AT4G36460, AT5G18710, AT3G09440, AT1G44970, AT5G50100, AT1G22065, MIR165b, APEM9, AT4G12005, SEX1, AT1G74410, WIH1, AT1G75166, AT5G28550, AT5G60820,
PANK2, AT4G13110, AT5G41140, RALFL24, AT3G55920, AT5G65880, GR1, RAP2.10, AT3G18870, UMAMIT44, AT3G24190, CNI1, AT2G21570, AT3G03770, AT1G37000, TRM5, BTI3, AT4G12290, AT1G04200, AT5G17210, AT5G38670, AT3G07000, AT4G18030, CHX18, EMB976,
AT1G68568, MYB25, ZIP5, AT5G05435, AT1G53540, AT2G05645, MAMI, AT4G13840, AT4G32272, AT5G39470, AT2G43580, MAPKKK7, GTE7, RKP, AT2G01422, AT1G01800, AT1G56385, AT3G53810, AT1G54300, AT1G24560, HAT9, AT3G58795, AT5G46025, PAP25, AT2G05260,
WEB1, AT5G42910, QUA1, SWEET1, AT5G48750, AT3G62320, MES5, MENG, IRT3, AT5G01595, AT4G14500, MIR835, MIR172b, ILP1, FAD6, MCA1, Cand8, AT4G20690, UGT76E1, HCD1, TBL25, TMT3, TBL19, AT3G15180, BSK7,
CKS, AT5G11570, GATA26, AT1G26650, AT4G14622, AT2G23118, AT1G26270, GATA12, AT4G25433, AT3G22961, NAGS1, MAPKKK18, AT3G11290, AT5G05510, AT3G44840, PAC, AT3G09860, AT4G14290, AT1G57730, AT5G45360, AT4G39580, AT2G37980, AT5G62130, WRKY15, CAD5,
OVA5, AT3G07790, AT1G12411, AT2G44310, AT3G17430, AT2G16880, AT4G06744, SHT, P1R3, GulLO1, PIRL8, LAF1, GLX2-1, AT3G30778, ACHT3, AT1G09640, ATSDI1, AT4G40011, AT3G55350, SHN2, SLK1, AT3G45245, NTMC2T4, AT1G22470, AT5G63100,
PDIL5-4, AT2G46520, PYM, YSL5, AT1G62010, AT1G26200, EICBP.B, DEAR3, AT2G34050, AT5G40540, POLA3, ROPGEF11, DPBF2, AT3G23171, FRUCT5, AT1G80380, ZIP3, LCR63, SRS2, AT4G09647, MAPR2, AT4G10290, AT5G42860, AT4G18070, AT1G57613,
AT4G00005, AT5G41440, AT3G17712, DGAT3, WNK4, ATI2, AT3G03970, AT4G04221, MOT2, ZCF61, AT4G16500, AT2G45990, AT3G27600, AT4G07524, AT2G27520, AT3G07850, AT3G25060, AT2G40233, AT4G21926, DEAR2, AT4G31290, EXLA3, AT3G46730, TRX z, AT4G29070,
AT1G64500, AT3G48120, AT3G32905, NUDT2, EXPB3, AT5G40000, NRPE7, AT3G32047, APC7, RABH1d, AT3G24200, PGGT-I, ACD1-LIKE, PELPK1, AT1G72170, AT3G23660, AT5G37050, AIRP2, CNGC15, AT5G45410, MIR158b, ESL1, AT5G17847, AT5G16550, AT1G62975,
SKP1, AT3G24542, AT5G37480, CRF7, COL1, AT1G29720, AT3G13175, AT5G17040, AT5G12000, AT4G00525, GRF9, AT1G44740, CEL5, ALG12, BGLU9, AT5G49215, AT5G46600, PERK15, AT5G17720, ORP2B, ACS5, emb1692, AT2G34460, AT3G19890, AT3G22440,
AT1G11125, ALDH3I1, AT3G13310, SIP1A, AT2G01990, AT1G11640, AT5G24580, AT2G38730, AT3G42550, AT2G33175, HT1, AT5G17360, AAE1, AT4G15820, AT3G24150, AT1G18415, AT1G51840, AT1G18070, AT2G20723, AT5G43230, BGLU15, AT2G34530, HAC5, AT1G45180, RD2,
AT3G50651, AT4G31136, AT5G01280, AT1G65030, SLD1, AT1G61575, PHS1, ACBP4, AT2G26692, AT4G18680, AT5G10120, AT2G41470, NG1, AT3G27865, AT4G03175, AT4G15450, GMII, AT1G07210, AT5G04267, APG8H, AT5G61330, AT5G42060, AT1G67850, AT1G28660, IRT2,
AT5G12470, AT1G29670, AT5G49800, AT1G06148, AT5G37750, UNG, AT5G16100, AT1G53060, AtVEX1, AT3G24516, AT5G11416, CLE13, AT1G72240, AT2G29520, TET2, AT4G02655, AUF2, NRAMP2, AT5G28560, RCA, AT3G05670, CDPK1, AT2G37780, AT1G73602, AT1G24577,
SETH6, EC1.5, CUL3, WIP3, AT2G24780, MRLK, AT1G25320, AT2G34590, GSTF7, AT3G50695, AT5G44680, AT1G51405, SMP1, IDD5, PTAC5, AT1G68580, HSF1, GSTU7, GRF10, ATGRIP, AT2G45700, LTP12, RIN3, AT1G02020, MEE23
